Organism: Rattus norvegicus
Source: Rat Genome Database disease ontology annotations
Evidence codes: ISO sequence orthology

Genes annotated directly (9):
- Ca1 (carbonic anhydrase 1): ISO PMID:12806141
- Ca2 (carbonic anhydrase 2): ISO PMID:12806141
- Ifng (interferon gamma): ISO PMID:17158635
- Il18bp (interleukin 18 binding protein): ISO from ClinVar
- Il2 (interleukin 2): susceptibility, ISO PMID:21162873
- Stat4 (signal transducer and activator of transcription 4): susceptibility, ISO PMID:24731448
- Tert (telomerase reverse transcriptase): disease progression, ISO PMID:17212643
- Tnfrsf13b (TNF receptor superfamily member 13B): ISO from ClinVar PMID:1600708
- Trem1 (triggering receptor expressed on myeloid cells 1): disease progression, ISO PMID:27328755

Further genes annotated to more specific terms (196):
Abca1, Abcb11, Abcb1a, Ace, Adar, Adipoq, Afp, Aicda, Ang, Apoa1, Apoe, Aurka, Birc3, C1qc, C2, Ca9, Ccl2, Ccl4, Ccl5, Ccn2, Ccnd1, Ccnd2, Ccr3, Ccr5, Cd163,
Cd1d1, Cd209d, Cd226, Cd274, Cd40, Cd68, Cd81, Cemip2, Cldn1, Clec4m, Col1a1, Cpt1a, Crp, Ctla4, Ctnnb1, Cxcl10, Cyp27b1, Cyp2b1, Cyp2d4, Cyp2e1, Cyp3a2, Dock8, Eftud2, Eif2ak2, Eif2ak3,
F2, Fas, Faslg, Fbxo11, Foxp3, Ggt1, Gpc3, Gpt, Gpt2, Grap2, Gstm1, Gstt1, Hfe, Hp, Ido1, Ifna1, Ifna2, Ifnar1, Ifnar2, Ifnb1, Ifngr1, Ifnl1, Ifnl3, Igf2, Il10,
Il10rb, Il12a, Il12b, Il13, Il17d, Il18, Il1b, Il1rl1, Il21, Il27, Il2rb, Il33, Il4, Il6, Irf1, Irf5, Irf9, Isg15, Itgb6, Itih4, Itpa, Jak1, Kat2a, Keap1, Kir3dl1,
Klrc1, Klrk1, Krt18, Krt8, Ldlr, Lep, Lepr, Lgals3, Lox, Loxl2, Lpl, Map4k4, Mbl2, Mir100, Mir107, Mir122, Mir125b2, Mir146a, Mir148a, Mir155, Mir181c, Mir190a, Mir192, Mir193b, Mir194-2,
Mir204, Mir21, Mir223, Mir28, Mir365b, Mir455, Mir99a, Mirlet7c-1, Mpl, Mthfr, Mx1, Myc, Myd88, Ncr1, Ncr3, Nfkb1, Nfkbia, Oprm1, Pdcd1, Plau, Plaur, Ppara, Ppia, Ppp1r15a, Prdm1,
Prdx5, Prex2, Prf1, Prkcsh, Pten, Ptprc, Ptx3, Rig1, Rnasel, RT1-Ba, RT1-Bb, RT1-Db1, RT1-Ha, RT1-Hb-ps1, RT1-M3-1, Samhd1, Scarb1, Slc10a1, Slc11a1, Slc6a4, Smad4, Spp1, Stat1, Stat2, Stat3,
Sting1, Tap1, Tgfb1, Tlr2, Tlr3, Tlr4, Tlr7, Tlr8, Tlr9, Tnf, Tnfaip3, Tnfrsf1a, Tnfsf13b, Ube2l3, Ugt1a1, Ugt1a6a, Usp18, Vdr, Xrcc1, Zc3h12a, Zfhx3

Disease: viral hepatitis
A hepatitis that involves viral infection causing inflammation of the liver.
Identifier: DOID:1884
Synonyms: viral hepatitis with hepatic coma
Parent terms: is a hepatitis; is a viral infectious disease
Child terms with annotated genes: Human Viral Hepatitis (200); Animal Viral Hepatitis (2)
